Organism: Homo sapiens
Source: miEAA, miRTarBase mature

microRNAs (2):
- hsa-miR-335-5p
- hsa-miR-197-3p

microRNA set: CPNE6
